Gene set: regulation of vulval development (GO:0040028)
Species: Caenorhabditis elegans
Database: WormEnrichr library GO Biological Process 2018
Set type: genes annotated to a Gene Ontology biological process

Genes (86):
sqv-5, ark-1, chd-3, sel-2, hop-1, cwn-1, cnnm-1, dep-1, pry-1, tam-1, spat-3, dpy-22, lip-1, lin-9, apr-1, tsp-14, gale-1, pat-2, pat-3, lin-7, efl-1, let-653, lin-38, lag-1, lin-13,
lin-11, gei-4, apx-1, lin-10, sem-5, efl-2, sel-10, set-16, isw-1, tln-1, lin-3, sos-1, let-60, cdf-1, egl-20, ral-1, pab-1, let-23, tsp-12, met-2, sra-13, riok-1, mgrn-1, lin-15B, bar-1,
trr-1, vav-1, hpl-1, pop-1, lin-18, mig-32, let-418, dpl-1, lin-15A, lin-35, rgl-1, lin-2, lin-17, rbr-2, sur-6, lag-2, bet-1, gon-14, hda-1, xrn-2, sft-4, sod-1, sem-2, sli-1, swsn-1,
lin-8, pash-1, unc-73, hpl-2, cye-1, lin-44, elac-2, lin-39, met-1, sig-7, ptp-2
